Organism: Rattus norvegicus
Source: miEAA, miRTarBase mature

microRNAs (1):
- rno-miR-210-5p

microRNA set: Tnfrsf21
